HL-60
Homo sapiens, Harmonizome dataset Klijn et al., Nat. Biotechnol., 2015 Cell Line Gene Expression Profiles

Human acute myeloid leukemia established from the peripheral blood of a 35-year-old woman with acute myeloid leukemia (AML FAB M2) in 1976. (BRENDA Tissue and Enzyme Source Ontology, BTO_0000738)

Set type: cell line
Association: gene-cell line associations by differential expression of gene across cell lines
Measurement: gene expression by RNA-seq

High expression (1641):
STAG3L3, CTDP1, ANO7, PPIEL, SNORA17A, WASHC1, SNORA6, TMPRSS9, LINC01061, SNORD94, P4HB, RPS15AP10, SNORD19, GTF3C5, SNORD73A, SNORD58C, MIS18BP1, NPIPB4, CATSPER2, SNORD58A, STAG3L2, MIR4517, LRRC37A2, ZBTB48, AGAP5,
BAHCC1, TAS2R5, SNORD35B, MIR1914, NPIPB3, CALR, SNORA62, SNORD83A, SNORD83B, DRD4, ZKSCAN8P1, ZKSCAN4, SNORD60, SNORD69, OSGEP, SNORA52, RABL2A, POLR1HASP, ADAT2, LRP3, SEC14L1P1, MIRLET7D, CARD9, ABCB10, FARSA,
RBFA, EBLN2, GRAMD4, ZNF169, NXT2, ALS2, LRP5L, ADAM1A, ZNF445, TIMM23B, SNORD36B, LOC283922, LOC90834, SNORA41, HERC2P9, AGAP6, NSUN5P1, ARHGAP11B, ZNF550, PUS1, ZNF26, LOC100506458, NPIPB5, MIR647, SNORD34,
LOC100506124, SNORA21, NUCB2, SLC75A1, SNORD38A, SNORD102, MAN2B1, MSS51, LDHAL6A, SNORA27, SNORD19B, C9orf78, TENT5A, NPIPA1, SNORA71B, SNORD110, TELO2, ZNF182, NME9, LOC100288637, MIR3934, PXK, ZNF70, MIR4685, TRAPPC8,
CAT, LOC100506562, TSSK4, MGC15705, TMPPE, MIR590, SLC66A2, MIR4690, N4BP2L2-IT2, ROPN1L, SNORA71A, SUZ12P1, GHRLOS, SNORD18C, SLC36A1, PHKG2, TMOD4, SNORA3A, LOC100506486, ZNF137P, SIRPB2, CLTCL1, GRK6, NCOA4, FES,
SCARNA13, CORO2A, HSH2D, SNORA75, NPIPB11, MIR4746, ZNF223, SNORD43, SNORD14B, SNORA16A, APEX1, CNTRL, LOC100133331, PLAC8L1, GMIP, CDAN1, OSBPL5, IMPACT, SNORD35A, SNORD59A, TAS2R14, SNORD54, SNORA3B, GFI1, SNORA61,
NPFF, SNORA24, SNORA5B, ZNF671, GCSH, CAMKK2, METTL17, LOC100132287, TAS2R20, GHRL, C1orf162, NSUN5P2, SNORA71C, CLCN7, CEBPA, SNORD18B, CHRNA10, CFAP119, HEMK1, MRPS25, PRR22, LYG2, ABCA15P, WHAMMP1, SLC43A1,
AMPD3, INTS6-AS1, HERC2P10, ADPGK, LILRB3, LOC100506472, MIR1254-1, MYBPC3, USP20, DGKZ, SNORA17B, HSPBAP1, EP400P1, KCNAB2, SNORA51, LOC100287497, RREB1, PTPN7, SNORD87, RNF24, SNORD48, SMCHD1, LOC642846, LY6G5B, OCLM,
SNORD14A, SNORA29, GCNT7, ATXN7L1, ZNF814, ZNF141, NRIP2, SYTL1, SNORD20, PSTPIP1, PLPPR3, POLE3, FRY, SNORD4A, FBRSL1, SNORD33, SOWAHD, SNORD78, LOC441124, ZNF782, SNORA65, NPIPA2, MFNG, BMS1P4, MIR4658,
NCR3LG1, SNORD1C, QTGAL, RPS6KA1, POLQ, ZNF519, ALAS1, SNORD12B, BMP8A, SNORA5C, RASSF2, LOC100505870, SNORD57, SNORD1A, C6orf163, ACRV1, SLC11A1, LPCAT2, ING5, ANP32A-IT1, LOC100132356, LOC644961, ZNF700, TRMT2A, SNORD12,
SLC8B1, SNORD23, LINC01311, SNORA44, SLC25A28, ZNF789, MIR1909, LOC100128653, RPGR, DOK3, RABL2B, MSRA, SNORD52, TRPM2, HIGD1B, SAPCD1, SNORD51, TSSK2, PSTPIP2, SELENOO, RNY5, WASH7P, SLC7A5P1, ZNF230, LINC00926,
SCARNA27, GIT2, HPS1, AURKAP1, NARF-IT1, NKTR, BRPF1, ARL13A, SNORD30, CCDC66, TET2, CRYGS, CFD, LOC100130157, SNORA25, SNORD56, TCIRG1, GPHRA, SNORD32A, MIR1304, TPM3P9, ZDHHC11B, MIR4691, LINC00999, SCARNA16,
SNORA20, SNORD139, MIR573, GCA, RNF138, SNORA64, NOL8, MATK, DDX12P, MIR3618, C8orf44, ZBTB3, SNORD44, RGS19, MRPL45P2, PPIH, SMG1P2, CTRL, ZNF417, HCG27, SNORD10, FTCDNL1, SNORA56, ARMH1, TMCC1-DT,
DPP7, ZNF84, RAD51D, LINC00539, TMEM86B, MIR1279, LINC01000, SNORD49A, AKAP8, ZNF573, DHODH, SEPSECS-DT, GNA15, GUSBP4, CYB5R5, FUT4, SNORD96A, BTBD18, SLC43A3, ZNF284, TMEM216, UCN, LOC644794, ZNF19, WDR90,
CTAGE7P, ATAD5, LOC202181, LOC100507306, SNORA9, SNORD15B, CCER2, ZNF33A, CCDC81, SNORD36C, SNORD46, DFFB, CD4, OGFOD2, GOLGA6L5P, ZNF132, ZNF619, VAMP8, MGRN1, MFSD1, ATP23, SENP8, ASB14, HDAC10, C3orf62,
LOC100288069, INE1, WASH2P, CLDN20, ADSL, LINC00852, SNORA10, LHX4-AS1, HELQ, CXXC1, LOC284009, PDPR, SCARNA12, PLCB2, TAS2R68P, MIR7-1, CTSW, ZNG1A, SNORA33, SNORD100, TNFSF13B, ZNF17, STARD7-AS1, CRAMP1, SNORA66,
ATG16L2, ZNF587B, TRIM65, SNORD59B, MIR4271, LTC4S, ZNF10, SNORD28, PNP, PTGR3, SNORD22, PHKA2-AS1, SLFNL1-AS1, SNORA5A, TFDP2, MIR25, D2HGDH, TRMT44, ARPC2, RALGAPA2, AK2, SNORD12C, RNASET2, ARHGDIB, CD302,
UCP3, MCM6, ARPC4-TTLL3, CEP152, MRTFA, LINC00115, AP4B1-AS1, LAT2, TRMT10B, SNORD18A, PIWIL4, MYC, CCT6A2P, LOC100505620, ZNF266, SLC51A, PIGB, ZNF530, RHOG, MIR4743, RGL4, ITFG2, RAD52, SNORD29, MIR93,
TRIM14, MIR877, SEMA3F-AS1, ZNF518A, ALG3, CPAP, DUT, MBD1, ALOX12, NAT10, MIR1306, MRI1, STK10, SNORA68, MAN2A2, ZMYM6, LOC100506473, SEH1L, SEPSECS, TAF1C, CATSPERQ, AGTPBP1, ANAPC5, THOC1, TYW1B,
PPP1R27, SNORD103A, ZNF350, ZNF571-AS1, RSKR, LIPT1, LINC00342, LOC100129216, TUBGCP6, SNORD45B, TCERG1, ZNF638-IT1, ARFGAP2, TRIM21, FTH1P3, RPL22, NLRC4, APRG1, CCDC88B, RBM5, SNORD36A, TRMO, ADPGK-AS1, MYO1F, SLC71A3P,
SNORD104, ZNF506, NAGPA-AS1, ZFP36L2, LOC441242, LSM11, PRORSD1P, CDADC1, GRK2, LOC286367, KANSL1-AS1, SNORD26, LOC100130548, SIVA1, ZNF235, SNORD79, IL17RA, MIR939, MIR616, SPRN, ENOSF1, LOC100133315, LRRC37B, DTX2P1-UPK3BP1-PMS2P11, GPR160,
CYP2D7, TRABD, LOC100506804, NIPSNAP3A, SNORA26, GATD1, IFT122, NFE2, DDX51, PHKG1, LOC286437, AMY2B, ZNF77, PLB1, SLC9A8, FAM86B3P, RPL27A, ZNF100, ZNF224, LAGE3P1, APAF1, POLI, PAXBP1-AS1, DNAAF10, ZNF44,
NBPF8, RNF44, RPL14, KIAA0930, GLMN, LOC389765, ZNF225, SNORD31, SNRPD1, ZNF529, ANKRD27, ZBTB49, BCS1L, SPDYE1, LOC100129215, NXF1, MZT2A, PHF7, PARP8, ERMARD, ARR3, PMS2P2, SNHG20, SNORA63, LGALS9,
SHQ1, MIR186, DRC2, MIR3620, CEP83, NSUN5, SNORA73B, ARHGAP4, ANKMY1, APOBR, SNORA72, STK26, SNORD6, RIN3, SNORA13, FNBP4, CLASRP, RNPC3, MIR1226, ZNF274, ZNF234, SNORD88C, MAPKAPK3, SNORA32, ACIN1,
MIR106B, SIRAL2, CROCCP2, NFATC2IP, SNORD50A, ZNF324B, TAOK3, ZNF718, VN1R1, ZNF222, ZNF419, ZNF772, RILPL2, SCARNA15, LOC642361, RPL23AP7, ZNF830, MIR4258, SNORA73A, MIR4426, PILRA, SMG1P7, PGBD4, SNORD24, ZNF773,
RPS3A, TARBP1, MUSTN1, METTL26, DNAAF1, SRRT, FAM78A, HEXA-AS1, PIK3CD, NUDT13, DDX18, CUTC, SNORD5, SLFNL1, MDN1, SIRT7, ARPC4, MGA, KCNRG, PPP6R1, PMS2P5, MYSM1, ZNF75A, RPUSD4, MAZ,
AARSD1, LOC643072, ZNF658, LOC100506248, CDC45, ZMYND12, MTRNR2L8, RRM2, AP4B1, IRF2BP2, PSMA3-AS1, NR2C2, OPRL1, C19orf38, LOC283693, RNF138P1, ANAPC4, MROH6, FAN1, SNAPC4, LOC100134822, ZNG1B, HIPK1, WASHC2A, CLNS1A,
SNORA18, ATF6B, MIR3916, IGFALS, GAB3, LOC100379224, ENTPD7, NEU3, RELT, ZNF571, ERP29, CDCA7, ZNF548, MSH5-SAPCD1, IER3IP1, GRPEL1, FAM133B, SETDB2, APPL1, LINC01347, PAN3, LOC100507557, WDR88, ZNF383, ZNF852,
CARD8, LYL1, MGC16142, EEF1B2, DDX55, SNORD27, TRIM66, PTPN6, PFKL, CFP, LTB4R, N4BP2L2, PRKCD, PMS2P3, ANKRD13D, CFAP44, NRN1L, LOC100506844, SMIM12, ITGA2B, SRSF11, MIR4292, ZNRF2P1, MIR4315-2, LOC100128908,
TRERF1, RPL32P3, ZNF547, ZNF480, GGA3, SNORD16, ZNF407, DLEU2L, CCDC18, STXBP2, SERHL2, CLK4, RASSF1, ZNF202, KLRA1P, LTB4R2, CCDC61, UBTF, SNHG12, OMA1, MAN2C1, MYB, TP53RK, ARHGEF18, LOC401320,
SNORA60, ZNF407-AS1, GIGYF1, POLG2, RPEL1, PRR13, TSNARE1, PER2, ZNF333, NIPSNAP3B, ELAC1, ZNF586, DEPDC4, SETD1B, SNORD76, PTDSS1, MIR1248, ZSCAN32, ERI2, ZNF559, STK11IP, SNORA81, SF1, PNRC2, TIMM13,
NBPF11, KCNIP2-AS1, ZNF516, NGLY1, OSCAR, DENND3, PLAC8, CLEC4A, PHKA2, B3GNT7, SNORD81, FCER1G, ANKRD33B, SLC39A3, DCAF4L1, FBXW9, GNRH1, LOC100506235, MIR3153, ITGAM, LRRC34, SERPINB8, FANCD2OS, TSACC, SNORD74,
SNORA8, BDH1, ZNF649, TOP1P1, SURF6, ZNF197, ABHD18, MYO1G, TALDO1, ZNF616, MBD4, MSH5, MIR4737, STAR, ZNF485, RCCD1, TUBGCP3, LOC100507564, TOR1A, ROCK1, SLA2, SPACDR, CIMIP7, PAN3-AS1, SACM1L,
POLD1, LOC729737, CCDC159, SNORD77, NEIL3, LOC401127, TMX3, EPM2A, HYCC2, LIAS, GCNA, TMEM170B, SRP72, SEC31B, LASP1NB, YBX3P1, HCST, LINC00174, SNORD101, TAF1L, RASGRP4, EEF1AKMT1, DNAH1, THSD1P1, ARHGEF6,
VAMP1, ZGRF1, SLC29A1, PSD4, MAU2, RPL18A, LOC100508782, ZNF691, LOC256880, LOC100128361, NUP50, RAD9B, LENG9, CHADL, ENTPD1-AS1, LRRIQ3, UPK3BL1, ZNF684, THEMIS2, DEPDC5, CORO1A, LOC389906, ZNF557, PPARGC1B, ATP5MC2,
TMC8, HPD, TBC1D10C, C18ORF21, ZNF397, SWSAP1, SNORA48, LHX4, PLA2G4B, SNORA53, PTMA, UBE2Q2P1, FAM185A, AGER, ZNF551, PIGN, ZBED4, ZNF155, TONSL, RCOR1, MCEE, HSD17B11, RNASEH2B, ZSCAN25, FRAT2,
CCDC174, SLX1A-SULT1A3, ZNF438, SELENOH, EXOSC7, PSMB10, GUSBP11, SNORD37, NHLRC4, RPL29, CSNK1G2, NUDT7, ZNF850, ETV6, ZNF808, PRDM10-DT, SNORA1, CATSPERD, CHD1L, TIMM21, LOC100130357, BAZ1A, SFXN2, CILP2, MIR4461,
RPS29, MAPK14, COQ8A, NFKBID, ZNF391, MARS2, SNORA57, SNORA7A, ZNF646, LARP1, RPSA, SNORD68, TAB1, ARHGAP9, MLYCD, SLC15A2, LARP7, ACRBP, DCDC2B, FLJ45513, PMS2P9, DELE1, SAP25, KIAA1143, FNDC8,
ZC3H10, MSL2, SLX4IP, CCDC39, EWSR1, PRMT9, EXOC3, PCP2, RTCA-AS1, TRMT1, ZAN, H3-3A, RNASEL, CD101, INKA1, SCMH1, SLX4, SKOR1, SNORD103B, SNORA84, LINC00921, TRAIP, LOC100506639, ZNF780B, ZNF766,
ANP32AP1, GATD3, MIR3651, SNORD119, PGM2, PDCD11, ZNF815P, NPIPA3, RRN3P3, TBC1D2B, RBM5-AS1, SMIM8, FOXN2, ARHGEF1, LOC81691, TOMM20L, MIR637, MKNK1-AS1, ITGB2, SNORD88B, SETD4, ERCC5, MCCD1, LOC100652897, RBL2,
OIP5-AS1, RPL19P12, METTL25, SEMA4D, CCT6A3P, AHRR, BRICD5, MCM5, SNORD42B, LETMD1, LOC100506302, RFXAP, RRP7BP, IKZF2, GCSHP3, ZNF396, CCDC13, HADHA, STIMATE-MUSTN1, SCAND2P, TNK2-AS1, INO80D, MIR3654, ZNF177, C8orf44-SGK3,
ZNF546, HSP90B3P, ZNF461, SAXO6, TAS2R19, SIGLEC10, GPR75, ZSWIM3, LINC00663, WAS, RGS14, BORCS7, SLC4A9, BST1, SNRPA, GRIN3B, LRRC39, WASHC2C, LOC648771, SNORD42A, LOC100506276, TRIM27, MTERF4, WDR5B, CAMK1,
ZNF610, RPL34, LOC100505716, NAA80, PNLDC1, ENTPD1, LRRC37BP1, ZNF813, DCAF13P3, ARID4A, ICOSLG, ZNF416, ZNF526, CLN6, ANKLE1, CPSF1, PROCA1, ZNF763, CPSF4L, WDR73, OXA1L, MTIF2, ZNF432, SCOC-AS1, GRB2,
RPAP2, PIK3C3, PRP4K, ZNF559-ZNF177, HMGN1, CSKMT, MIR4722, RPA2, METTL14, LOC100507419, CEP43, AASDH, SULT1A3, ZSCAN9, RIOK1, ZNF566, RSRP1, ZNF195, FXN, SLC19A1, ZNF226, ZNF200, PNN, CDK5RAP3, TWNK,
CAPN11, LRPAP1, FBXW4P1, LOC100506596, ARRDC2, SNORD65, ZNF875, GUSBP15, ME2, SLC10A7, EIF4EBP3, SGK3, SLX1A, ELP2, NOCT, STAC3, RAB27A, ZNF213-AS1, TTF2, ZNF181, TMEM39A, SNORD99, GLYR1, DUSP28, EOLA2-DT,
TGDS, LOC100506379, DDOST, RWDD4, NKAPP1, ATP13A1, KDM4A-AS1, RPS14, SNORD38B, RBM6, ZNF543, LOC100288162, DEF6, TRIM13, B4GALT5, RPL32, MARCHF1, ZNF613, KCNIP2, ZNF121, ZNF233, LYST, VAPA, POLR2J2, CCDC154,
REV1, ABCA11P, LOC100287042, LRTM3, CASP2, HIRA, ADCY4, NCKAP1L, FAM87B, NLGN3, SLC22A20P, MIR17HG, RPIA, SLC25A19, PI4KAP2, RPLP2, MIR1244-1, METTL21A, ZNF140, VPS36, TEPSIN, HNRNPA1L2, LOC153684, C15orf61, IFFO1,
ORC1, FAM193B, SRPRA, VCPKMT, RUMY1, NOP53, RRP8, LRCH4, NACA2, ITIH4, ZFP14, SNORD125, ATP5F1A, LINS1, ZNF136, LOC100506606, STIMATE, MIR1229, FBXO41, MT-CO1, LOC100132731, GPR146, UQCRHL, HELB, MANBA,
MT-TM, ZNF708, CASS4, TMEM259, ABHD14A, KDM8, UNC93B1, RAC2, ZNF221, PDCD2, DDX41, CENPC, DBF4B, DAZAP2, ZKSCAN3, UBXN11, PAXBP1, MIR4712, ITGB1BP2, ZNF799, TEFM, FANCD2, ZNF354B, TMEM128, UBAP1L,
RXRB, ITGAL, PDIA5, MGC27345, POLR2J3, ARSB, FMNL1, CEP85, BOD1L1, TTLL3, ZNF841, TOP1MT, FAM184B, MAP4K2, ZNF420, POTEI, ZNF692, RBM28, CEP192, PTK2B, LAPTM5, SNORA67, MIR3653, EFCAB5, FLJ38717,
HNRNPU, PTGDR2, ZNF816, NCLN, MKS1, KMT2D, BRCA1, ZNF404, ZNF500, LINC00471, TCEANC, SEMA4A, DDX28, SF3A3, TXNL4A, TRAPPC11, MMP25, POC1A, QARS, PSMG4, EMILIN2, TRIB1, SMG1P5, ZCCHC4, MIIP,
DPH2, TYW3, FBL, RPS24, ZXDC, ZNF493, REXO4, TMC2, CARD8-AS1, RNF125, SPDYE3, RPL31, MATN1-AS1, ZNF490, ZNF2, PYGM, VRK1, ZNF79, CFAP58, SMARCA2, LOC100507250, MXD1, NOAZFP, ZNF567, LOC100506282,
MYH3, RPL13A, YBX1, GUSB, ZNF761, GMFG, YDJC, UBOX5-AS1, MED12, UBA52, ICAM3, CSGALNACT2, VPS4B, MIR3176, MTRF1, NAGPA, LOC100288123, STXBP5-AS1, LOC391322, ZNF564, LOC285074, ZNF253, ZNF599, GNMT, ANP32CP,
ANKRD23, LOC100506713, COLQ, PRPF39, SRP54-AS1, SDHAP2, RAD51, ERLIN1, BIVM-ERCC5, SNORD47, PPAN, UBN2, RPS11, HDHD2, ZNF8, IL10RB-DT, MIR761, RPL36A, ABRAXAS2, GOLGA8B, LOC653160, ZNF740, ZNF430, FOXP3, KIAA1586,
ZDHHC3, CEL, FAM229A, CHKB, SIPA1, TOP2B, SETD6, FAM117A, SEPTIN7P2, SDHAP1, MDM4, EXOSC2, CLHC1, SNORA4, KTN1-AS1, NAIP, ZRANB2, CRNDE, ZUP1, HNRNPA3P1, SLC25A10, MIR1227, MTND2P28, PRSS36, DLEU1,
SNORD50B, CNOT8, BRCA2, CRYBB2P1, LOC100270804, LOC644656, ALKBH3, PA2G4P4, OAZ1, ZNF544, CELF6, SNORD45A, EYA3, UBIAD1, SCARNA2, SLC7A6OS, C1QTNF3, SETMAR, GATA2, DCAF1, ANGPTL6, TMED6, DERL3, POLM, ORAI2,
GPSM3, NARS1, ZNF248, TDP1, HNRNPA3, PTPRCAP, FERMT3, ZNF431, LINC00265, CD47, TYMS, TAMM41, DAGLB, CNPY3, SFT2D1, LRRC69, RASSF4, DCAF16, PLD6, KATNB1, RBL1, STKLD1, SNHG6, KDM2B, DMAC2L,
AQP11, NECTIN1, SNORD2, HHEX, DPY19L1P1, CTU1, NSMAF, ZNF805, FASTKD1, EIF3L, ZNF37A, COMMD8, S100PBP, SNORD75, VESTAR, LOC90784, MUS81, TSEN2, EIF4B, NACA, FNBP1, TRNT1, SNORD15A, COMMD9, PRR4,
LARP1B, LOC100506746, TENT5C, LOC100129917, LOC100506538, TMEM91, PMS2CL, LENG8, ZNF770, AGBL3, EAF2, MRPL23, PRPF38B, MIR570, PPRC1, RASAL1, SPIN2A, PPAN-P2RY11, GTPBP10, STRADA, THBS4, OGG1, IKBKB, GPBP1L1, HP11026,
CD160, PA2G4, RPS28, INTS6L, PISD, CCDC71, SPPL2B, TAF4B, ZNF585B, SPAG8, RPL4, IQCB1, MYCBP2, PAOX, ZNF443, NADSYN1, RBM33, MSTO2P, ATG4C, FAH, DOP1B, MTO1, LOC100335030, GOLGA8A, RPL21,
C15orf62, LOC283588, MIR555, NOL12, ZNF816-ZNF321P, NLRC5, TSN, RPL11, LOC728024, ALG10B, GTF2H1, SNORA70, NAA16, ZDHHC2, PYCARD, SNHG11, GEN1, TPP1, NOMO3, MTM1, DMXL2, SUPV3L1, NR2C1, SH3KBP1, JMJD7-PLA2G4B,
ZNF565, AOX2P, SUGT1P3, IKBKE-AS1, SPCS3, GCDH, RPL23P8, CCNJ, LOC284837, POTEJ, ELF1, PIGY, WDR89, LOC389247, RTN4RL2, PTPN2, LTV1, MIR4741, ZBTB34, NUS1, SNORD21, LOC390806, SLC25A38, DPH3P1, LARS1,
RPS8, SNORD14C, DOK1, NOP14, IQCC, TLR9, PIKFYVE, FAAP100, IKZF5, PRH1, SRSF7, DAZAP1, RPL35A, GRK3, ZDHHC17, HARBI1, TRAF3IP3, IFTAP, JRK, ISY1, EIF3D, TBP, ZNF575, KANSL1L, SPOUT1,
TRIM52, POLE2, CENPP, ZNF408, CFAP410, AFMID, MASP2, ZNF133, ZNF25, ARMC2, BLM, SYCE2, ZBTB40, FCHO1, ZNF562, SNORD80, RNF166, THYN1, PDZD7, LSM6, ARID5A, AKAP17A, VRK3, YJU2B, NOP14-AS1,
PPP2R2D, ANPEP, SAMD10, DUS3L, PLEKHA8P1, CLINT1, PRSS53, MYCBP, USP19, ZNF134, BTAF1, MAT2A, EDC4, CASP8AP2, CHKB-DT, SNORA40, PHOSPHO2, GAR1, SNORD62B, DOCK11, IRAK1BP1, FYRD1, ZNF184, CWC22, HEATR5B,
POLG, RBM45, WASH3P, ZNF839, NUTM2A-AS1, PYCARD-AS1, DDX49, GPR135, GJA9-MYCBP, TSSK6, FAM193A, ABRACL, SLC2A5, SLC7A6, USP14, MRM1
